Phenotype: Yellow papule
Species: Homo sapiens
Database: Human Phenotype Ontology gene annotations
Description: A papule with yellow color.
Identifier: HP:0025507
Parent terms: is a Papule

Genes with this phenotype in their diseases (5):
- ABCC6 (ATP binding cassette subfamily C member 6): pseudoxanthoma elasticum (OMIM:177850); autosomal recessive inherited pseudoxanthoma elasticum (OMIM:264800, 12/16)
- CCDC91 (coiled-coil domain containing 91): Acrokeratoelastoidosis of Costa (ORPHA:38, frequent)
- GGCX (gamma-glutamyl carboxylase): body skin hyperlaxity due to vitamin K-dependent coagulation factor deficiency (OMIM:610842, 3/4)
- XYLT1 (xylosyltransferase 1): autosomal recessive inherited pseudoxanthoma elasticum (OMIM:264800, 12/16)
- XYLT2 (xylosyltransferase 2): autosomal recessive inherited pseudoxanthoma elasticum (OMIM:264800, 12/16)
